Organism: Pseudomonas aeruginosa PAO1
Source: Gene Ontology annotations
Aspect: biological process
Evidence codes: IBA biological aspect of ancestor; IMP mutant phenotype

Genes annotated directly (4):
- pscQ (type III secretion system protein): involved in, IBA
- PA4844: involved in, IMP PMID:24038698
- fliM (flagellar motor switch protein FliM): involved in, IBA
- PA2652: involved in, IMP PMID:17933940

Further genes annotated to more specific terms (2):
- aer (aerotaxis receptor Aer)
- aer2 (aerotaxis transducer Aer2)

GO term: positive chemotaxis
The directed movement of a motile cell or organism towards a higher concentration of a chemical.
Identifier: GO:0050918
Synonyms: chemoattraction
Parent terms: is a chemotaxis
Child terms with annotated genes: positive aerotaxis (2)
